Gene list: PMC4536957 F2
Species: Homo sapiens
Database: Enrichr library PFOCR Pathways 2023
Study: PMC4536957
Set type: genes read from a pathway figure of a published paper
Resource: https://pfocr.wikipathways.org/

Genes (9):
- ADAMTS1 (ADAM metallopeptidase with thrombospondin type 1 motif 1)
- ADAMTS12 (ADAM metallopeptidase with thrombospondin type 1 motif 12)
- ADAMTS2 (ADAM metallopeptidase with thrombospondin type 1 motif 2)
- CCN2 (cellular communication network factor 2)
- FAP (fibroblast activation protein alpha)
- MMP14 (matrix metallopeptidase 14)
- MMP7 (matrix metallopeptidase 7)
- SHH (sonic hedgehog signaling molecule)
- TIMP1 (TIMP metallopeptidase inhibitor 1)
